ZSCAN23 (zinc finger and SCAN domain containing 23)
Homo sapiens, ChEA3 tissue library, all tissues

Content: genes co-expressed with the factor in samples of this tissue

Co-expressed genes (300):
AC018865.5, ICE2P2, FRMPD2B, AC074367.1, CLEC16A, RP13-685P2.8, FAHD2P1, RP11-478C6.6, AC026369.1, LRRC37B, AMMECR1, MTND5P1, EXOC5P1, NXPE1, KCNH1, C2orf72, GRIA3, KRTAP5-7, IFRD1, RP11-347H15.5, PCDHGA2, RP11-637O19.3, GPR61, SENP7, CTD-2158P22.1,
FRMD8P1, KAT7, NOL8P1, ACTR8, NUTM2F, CYSLTR1, HLA-DQA1, NEK5, PTCHD1, PCDH10, NDST3, SHISA9, SRSF10P1, NETO2, RP11-216N14.7, OR52A1, NDUFB5P1, SEPTIN7P3, DUSP4, PLCB4, PCDHA4, MARCHF6, SPINK9, ZNF462, SYT5,
CYP51A1P3, MYEF2, BTBD9, ZSWIM6, ZNF248, ZNF503, JPH4, EIF4A1P1, ANKRD36B, SCGB2B2, RPL21P116, RP11-397G17.1, WSB1, PTBP2, CBX5, TMPRSS11GP, PCDHB7, CDH7, PIWIL1, MUM1, ZBTB20, FAM13C, ATP5F1CP1, CDH2, PCDHA9,
RIT1, ANKRD6, CCT6B, SCN8A, ACVR2A, ASIC2, ZNF714, RC3H2, FCRL5, RP11-365D9.1, CLGN, NREP, NR2C1, CNOT7, CADM1, PCDHB2, CTTNBP2, TRO, CRMP1, LCORL, SH3RF1, EPHA5, ZCCHC8, MGAT4C, SKIDA1,
ZDBF2, CGB7, EPPIN, TSPAN6, PRPF38A, HSP90B2P, DCC, SEC63, ZNF8, ZNF624, UBE2E3, ZNF608, GCFC2, TBC1D8B, FZD3, NUPR1, FBXO24, TOGARAM1, MAGED4B, PARD3B, BBS9, UGT1A8, DPP6, FAT3, OGA,
NRXN3, ZNF43, SLC35F4, PFN2, PBRM1, ZNF354C, TCAF1P1, HDAC2, ZNF385D, SRP9, SOX11, LCA5L, NGF, APOOL, FNBP1L, RAB40A, GRIK2, RP11-455G16.1, CCDC144CP, TIA1, MAGED2, LDHAL6CP, RP11-357G3.2, NUDT9, GNG2,
TUBB3, MIR1915HG, ANKRD36, SUZ12P1, CHD7, CTC-441N14.4, TUBB2B, ETNK1, ZNF766, WDPCP, RP11-566K19.12, GSTO2, TTC6, DPYSL5, RCN2, SGTB, OR11A1, COMMD2, GDAP1, EPHA3, WNK3, CDKL5, USP33, ERCC6L2, OR7E94P,
PAK5, ADAMTSL3, MAGED4, TBC1D24, CNNM2, PDE12, RP5-1000K24.2, PJA1, MAP1B, KPNA5, ZNF286B, YWHAQ, NALCN, LINC03042, TRPC5, CLDN22, ST8SIA2, PLCH1, PCNX4, NMD3, KLF7, MRPL42, CSPG4P12, FBXO48, GLI3,
TTBK2, RUFY3, HSDL1, OTX1, TRIM73, BNIP3P9, SMIM8, ATXN7L3B, TAGLN3, ZKSCAN1, MAGEA10, CSMD3, PPP3R2, TET1, RO60, PPP2R1B, ZNF154, SAXO5, FGF22, SRGAP3, SDCCAG8, ZNF420, CEP41, FSIP2, RFX3,
MRFAP1L1, AMER2, ZFHX4, ARMH4, FNBP1P1, RP11-346I3.2, PKIA, AC004893.10, CASP16P, TMEM255A, APC, PELI2, ZFP82, TP53BP1, RCHY1, LSAMP, ZNF124, FBXO36, DPYSL2, REXO1L1P, RP11-128B16.5, PLEKHA5, DLG2, RP11-565P22.6, MLLT11,
MAP2, MAGED1, ASB18, MAPK10, PABPC1P11, IFT81, TTC3, NUTM2G, BLMH, RP11-359H3.1, SLC7A10, ASB3, POLR2J2, SPDYE9, XPR1, BIVM, TRIM67, DRAXIN, TCF12, AC016712.1, PGM2L1, IGDCC4, SHC1P2, PCDH11Y, NKTR,
RNF144A, ZC3H13, NINL, JAKMIP2, MPPED2, FAM227B, ATAT1, AQP11, SLC15A1, NEDD4, SLIT2, E2F5, HSFX1, MIMS3P, FSD1L, SPC25, FRYL, RPA2P3, GALNT13, CSRNP3, NAA35, TUBA1A, THAP2, PIK3C2A, TTC5
